internal oblique muscle
Mus musculus, Alliance of Genome Resources curated wild-type expression

Identifier: EMAPA:18163
Parent terms: is a oblique abdominal muscle
Aspect: anatomical structure

Genes expressed here (2):
- Plp1 (proteolipid protein (myelin) 1): (TS23, immunohistochemistry) PMID:15139298
- Pygm (muscle glycogen phosphorylase): (TS23, RNA in situ) PMID:21267068
